# Crohn Disease

Organism: Homo sapiens
Source: Harmonizome dataset HuGE Navigator Gene-Phenotype Associations
Set type: phenotype
Association: gene-phenotype associations by automated GWAS curation
Measurement: genetic association by text-mining

An intestinal disease that involves inflammation located_in intestine. (Human Disease Ontology, DOID_8778)

Genes (568):
ZPBP2, GSTM1, TLE1, NLRP9, HLA-A, FAF1, MICAL1, DENND1B, MUC19, DIO1, MMP2, CCNY, FIS1, MAP3K7, HACE1, PREP, ZFAT, DLD, FAM135A, PPARG, PTPN11, ATG4A, PTGER4, NR2F2, AIF1,
CCL7, GTF3C6, IBD5, CEP85L, NOX3, IKZF1, NOD1, CYP4F3, DAO, SLC15A1, SBNO2, AFG1L, MIF, MT4, NSF, TGFB1, HSF2, ISX, IL12RB2, IL17F, PER3, USP25, DEFB4A, IRAK1, NLRP2,
ARHGEF2, DCC, MT3, DMBT1, C10orf67, SMPDL3A, ATG16L2, IL1A, MT1F, HERC2, SURF1, ERBB3, VTCN1, IL1R1, MDM2, AMT, PARD3, ZNF300, IL19, VDR, APOE, PTPN6, PKIB, ARMC2, SCUBE3,
CYBB, KIF21B, DNAH12, LRRK2, TRDN, CD14, SLC25A38P1, RFX6, MASP2, ARPC1A, DAG1, MT2A, RXRA, IP6K1, MTRR, KLHDC1, MT1B, PUS10, IL2, BCL3, MT1H, MT1E, BSN, GNA12, KRAS,
LIN28B, SLC7A9, ASCC3, NUS1, FASLG, NLRP13, CEP63, BANK1, IL6R, RNF123, BTNL2, PHF11, NR1H4, CLEC16A, IL2RA, GRB2, HLA-B, PADI4, IL27, WBP4, CLDN2, ATG16L1, PRDX5, LTA, TAB1,
IL33, TNFRSF6B, IL6STP1, TCN2, LBP, HNF4A, NOS3, BEND3, NLRP12, FAAH, NAT9, NPSR1, NOD2, DEFA1A3, ACE, UBA7, SEPHS1, RNASET2, AMD1, FOXP2, FADS1, NCF4, SELENOS, DLG5, CDK6,
ZPBP, GPR6, HEBP1, OR5V1, GSDMB, HP, CLEC4A, CLDN1, H1-3, MT1M, SPAG17, STAT5A, TNFRSF17, TLR1, TYK2, LCT, CFTR, IL7R, IL18, CXCR4, TP53, MARCKS, ABLIM1, HHIP, STX8,
LACC1, ITLN1, P4HA2, HMOX1, RAC2, SLC22A23, PPP2R5E, DAGLB, FOXO3, TRPM2, HMGCS2, FAM184A, FCHSD2, TIMP1, CASP9, MT1G, GALNT2, ADA, COX11, SEPSECS, IL26, TLR4, DSE, NLRP3, HLA-C,
LYRM4, MAGI2, HLA-DRB1, DCBLD1, CCL2, TLR5, OLIG3, SLC22A5, TRIM66, ENTPD5, MMD2, PTPN2, OS9, TAB2, CYLD, NOS2, GSTP1, TNFRSF1A, TRAF3IP2, TRIB1, NDST3, PPARGC1A, UCP2, ZGPAT, SLC16A10,
PRG2, TNFSF18, PTPN22, IL1B, TLR6, AMIGO3, ATG10, CXCR2, EFEMP1, NR1H2, CLEC2D, IFNG, TMEM183A, IL23R, HDAC2, CCR5, RMI2, POFUT2, ZBTB38, IL6, IL12RB1, SPP1, ATG5, HNF4G, GYPA,
ERAP2, NFKBIA, HLA-DQA1, EXOC2, CD24, OSTM1, CYP2D6, ATG4D, GRM8, PPP3R2, DOCK3, MMP9, RAC1, CDH3, SLCO6A1, COL1A1, NCF2, NR3C1, CD19, ACP1, TIMP2, AARD, CLEC10A, ALOX5, POU2F1,
P2RX7, PSORS1C1, IRGM, TRAIP, IRF1, GATA6, APC, HEATR3, SNX3, CDKN2B, ERAP1, MAP3K1, CXCR1, CEP72, GRIK2, NHERF1, BACH2, CDH1, FAS, REV3L, SLC7A13, IL33R, DEFA5, CTLA4, ZMIZ1,
STAT6, CYBA, IRAK4, KPNA5, NLRP11, GSTT1, MROH3P, KIR2DL2, PALB2, MAPK14, CARD8, IL10RA, TLR2, TRAF6, SLC23A1, FBXO38, CXCL9, SMAD3, CNR1, F2, MIR196A2, PRDM1, NLRP8, MIR146A, HJV,
RHOA, DRD2, MTHFR, BRD7, BPI, COL5A1, IBD2, IL17A, LOC400867, ABCB1, NAA25, ZDHHC1, DCTN5, IGHG1, CARINH, IL5, IL12B, MTR, CDHR4, IRF8, MT1X, NLRP7, IFNGR2, SESN1, CCR6,
IL18RAP, PSMG1, CDKAL1, XBP1, RUNX1, CXCL12, FYN, PTGS2, JUN, PDSS2, PSRC1, SERPINE1, SERPINA1, CLDN4, ANAPC13, ROS1, IL22, FUT2, NR2E1, GPX1, FADS2, NLRP10, APEH, REL, IL1RN,
CEP43, CARD9, ATXN2L, HSPA1L, NQO1, COMT, FIG4, ELF1, INAVA, TCF7L2, IL1R2, PDLIM1, CCND1, F13A1, NAT2, RPL7, EMSY, MMP3, IRAK3, CUL2, IL18R1, CENPW, CLSTN2, FRK, MOK,
FCGR3A, LMAN1, NFKB1, CIITA, HSPA2, F5, MST1R, ABCC4, JAK2, SCML4, RARRES2, HPRT1, PHOX2B, ICAM1, YDJC, HORMAD2, TNFAIP3, CD300LF, NDUFAB1, ZNF678, NICN1, SLC25A15, LAMA4, NELL1, CD40,
ITGB6, KIR2DL3, MEFV, OPRM1, CDK11A, TNFRSF14, NAT1, MCM9, SLC22A16, GCKR, WASF1, UBE2L3, MAPT, TF, IL23A, MBL2, ZFAND6, FNBP1L, RIPK2, AGR2, NUDT15, FCRL3, FCGR2A, MAN1A1, LY86,
NLRP14, NR1I2, VIM, PDCD1, UGT1A1, CUX2, CIBAR2, ULK1, TPMT, PPIL6, IGSF6, QRSL1, IL4, SLC22A4, NLRP6, EIF4H, STAT3, RNASE3, CACNA2D1, TLR9, LSP1, MTRES1, CREM, TNF, CAVIN1,
MMP1, HSPA1B, MACROD2, JAKMIP1, USP4, XIAP, ADAD1, TNFSF15, RNPEPL1, MORC4, IL10, ABO, ITPA, CADM1, MST1, CRP, UGT1A7, CD209, NLRP4, CEACAM6, ZNF365, NKAP, NLRP1, CYP4F2, RAF1,
CYP2A6, CRYBG1, DDO, NT5DC1, RFC1, GPC5, ZAP70, SOCS1, DNMT3A, NKX2-3, GMPPB, TSBP1, M1AP, TNFRSF1B, REEP6, CALCOCO2, RNF186, ADAM17, CLEC1B, ORMDL3, STAT4, CCN2, EPHX1, CPEB4, DEFB1,
ZNF266, HLA-DQB1, MT1A, ELMO1, SLC26A3, HTATIP2, ICOSLG, IRF5, IL10RB, ILRUN, GGH, PSTPIP1, FKBP5, TLR10, MYO9B, CPAMD8, HNRNPA1P70, EPX, SYMPK, SLC11A1, KCNN4, HLA-DRA, CX3CR1, POPDC3, TDRD9,
TSPAN8, MTMR3, DAP, GNE, TAGAP, RPF2, GJA1, NLRP5, IHH, CYP1A1, RAVER2, IL2RB, IL21, OCTN3, CCL3, CCDC122, PRG3, HLA-G
